Organism: Homo sapiens
Source: miEAA, NPInter mature

microRNAs (15):
hsa-miR-105-3p, hsa-miR-10a-3p, hsa-miR-10b-3p, hsa-miR-1178-3p, hsa-miR-182-3p, hsa-miR-1915-3p, hsa-miR-19a-3p, hsa-miR-19b-1-5p, hsa-miR-296-3p, hsa-miR-3202, hsa-miR-328-3p, hsa-miR-4287, hsa-miR-507, hsa-miR-557, hsa-miR-615-3p

microRNA set: FKBP15
